# PNEUMOTHORAX, PRIMARY SPONTANEOUS

Organism: Homo sapiens
Source: DisGeNET, all sources
Class: Disease or Syndrome

Score 0.3 or more (1):
- FLCN (folliculin)

Score 0.1 to 0.3 (1):
MPRIP

Score below 0.1, mostly text-mined (44):
MSMB, PSPN, PSPH, REG1A, STXBP3, RIDA, BPIFA2, MAPT, MMP9, TPO, GABPA, NFE2L2, CASP8, CSF2, DCTN1, FMR1, GDF1, HIF1A, HMOX1, LAG3, LAMC2, SMAD2, SMAD3, SMAD4, MMP2,
MMP7, MUSK, NEFL, RAPSN, CCL4, TIMP2, TIMP3, TIMP4, CCL4L2, FBLN5, GNLY, CERS1, HIF3A, FLAD1, LRRK2, CCL4L1, LINC00977, NF1P1, LINC00824

UMLS: C1868193
